Organism: Homo sapiens
Source: Enrichr library Rare Diseases GeneRIF ARCHS4 Predictions
Set type: genes associated with a disease
Resource: https://www.ncbi.nlm.nih.gov/gene/about-generif

Genes (200):
A2M, ABLIM3, ACO1, ACVRL1, ADAM9, ADGRA2, ADGRF5, ADGRL4, ADH1B, AEBP1, ALDH2, ANGPTL2, ANO6, APLP2, APP, ATP2B4, ATRN, C1QTNF1, C1QTNF5, C1R, C1RL, C1S, C3, C4A, CALU,
CD151, CD248, CD63, CD9, CDC42BPB, CDC50A, CDH16, CDH5, CERS2, CFH, CFI, CHI3L1, CLEC3B, CLIC4, CLMP, CNOT12, COL15A1, COL16A1, COL18A1, COL4A2, COL6A1, COL6A2, COXFA4L2, CTNNA1, CTNND1,
CYB5R3, CYBRD1, DAB2, DDR2, DOCK6, DPP4, ECE1, ECM2, EFCAB14, EFEMP2, EHD2, EMP1, EPAS1, EPHX1, ERGIC1, EVC, FAM114A1, FBLN2, FBLN5, FKBP9, FMOD, FN1, FNDC3B, FSTL1, FZD4,
GATM, GNG12, GNS, H6PD, HDLBP, HEG1, HGD, HSPG2, HTRA1, IGFBP4, IGFBP7, IL13RA1, IL1R1, IL6ST, ITGB1, JCAD, KANK2, KDELR2, KIRREL1, LAMA4, LAMB1, LAMB2, LAMC1, LAPTM4A, LEPROT,
LIMA1, LOX, LRP1, LRP10, LRRC32, LTBP2, LTBP3, MAOA, MAOB, MATN2, MCAM, MGLL, MMP14, MMP2, MPZL1, MRC2, MXRA8, MYLK, MYO1B, MYO1C, MYO1D, NAT8, NCSTN, NDRG1, NDST1,
NFIX, NID1, NPNT, NR1H4, NRP1, NUCB1, OAF, OSMR, PARVA, PDGFRB, PECAM1, PLOD1, PLPP3, PLXNB2, PLXND1, PMP22, POR, PROS1, PTPRB, PTPRM, PTTG1IP, PXDC1, RAB5B, RAMP3, RARRES2,
RHOB, RRBP1, SASH1, SCARB2, SCP2, SDC4, SEC16B, SEC61A1, SELENOP, SEPTIN2, SERINC3, SERPINA5, SERPINF1, SERPING1, SLC12A4, SLC17A1, SLC17A3, SLC28A1, SLC35F5, SLC39A14, SLCO2A1, SLIT3, SNX33, SOD3, SPARC,
SPTBN1, SRPX, STAT3, STOM, TAX1BP3, TBX3, TCIM, TGFBR2, TGOLN2, TIMP2, TMBIM1, TMBIM6, TMED10, TMEM37, TMT1A, TNS1, TNS2, TNS3, TPM4, TRAM1, TSPAN9, UBE2H, UGT2B7, VASN, VEGFA

Gene list: Hemangioblastoma
